# ubiquitin-like protein ligase binding (GO:0044389)

Organism: Mus musculus
Source: miEAA, GO Annotations indirect mature

microRNAs (55):
mmu-let-7b-5p, mmu-miR-10a-5p, mmu-miR-10b-5p, mmu-miR-1192, mmu-miR-1195, mmu-miR-122-5p, mmu-miR-125a-3p, mmu-miR-125a-5p, mmu-miR-125b-5p, mmu-miR-129-1-3p, mmu-miR-129-2-3p, mmu-miR-129-5p, mmu-miR-136-5p, mmu-miR-138-5p, mmu-miR-146a-5p, mmu-miR-155-5p, mmu-miR-15a-5p, mmu-miR-16-5p, mmu-miR-1896, mmu-miR-199a-5p, mmu-miR-19b-3p, mmu-miR-200b-3p, mmu-miR-200c-3p, mmu-miR-23a-3p, mmu-miR-297b-3p,
mmu-miR-301b-3p, mmu-miR-3064-5p, mmu-miR-3082-3p, mmu-miR-3085-3p, mmu-miR-3087-3p, mmu-miR-3089-5p, mmu-miR-3102-3p, mmu-miR-3110-5p, mmu-miR-339-5p, mmu-miR-3470b, mmu-miR-351-5p, mmu-miR-362-5p, mmu-miR-363-5p, mmu-miR-466a-3p, mmu-miR-466d-3p, mmu-miR-466e-3p, mmu-miR-466n-3p, mmu-miR-467g, mmu-miR-495-3p, mmu-miR-501-5p, mmu-miR-5101, mmu-miR-5125, mmu-miR-665-3p, mmu-miR-667-3p, mmu-miR-669f-3p,
mmu-miR-669m-3p, mmu-miR-706, mmu-miR-709, mmu-miR-875-5p, mmu-miR-9-5p
